# AADN04003343.1 13389 14302

Organism: Gallus gallus
Source: miEAA, miRBase Cluster precursor

microRNAs (2):
- gga-let-7a-3
- gga-let-7b
